Relations of Homo sapiens PWWP2B in MSigDB transcription factor motif sets, through Pathway Commons

PWWP2B has its expression controlled by GATA6; HAND1; SREBF1; YY1; ZNF384.